Organism: Homo sapiens
Source: Human Phenotype Ontology gene annotations (part 4 of 4)

Genes with this phenotype in their diseases, continued:
- SLC1A3: Alternating hemiplegia of childhood (ORPHA:2131, frequent)
- SLC1A4: Spastic tetraplegia-thin corpus callosum-progressive postnatal microcephaly syndrome (ORPHA:447997, very frequent)
- SLC25A42: metabolic crises, recurrent, with variable encephalomyopathic features and neurologic regression (OMIM:618416, very rare)
- SLC25A46 (solute carrier family 25 member 46): neuropathy, hereditary motor and sensory, type 6B (OMIM:616505, 1/6)
- SLC2A1: Alternating hemiplegia of childhood (ORPHA:2131, frequent); Classic glucose transporter type 1 deficiency syndrome (ORPHA:71277, frequent); encephalopathy due to GLUT1 deficiency (OMIM:606777, 1/1); 1 more
- SLC30A9: psychomotor regression-oculomotor apraxia-movement disorder-nephropathy syndrome (OMIM:617595, 6/6)
- SLC32A1: developmental and epileptic encephalopathy 114 (OMIM:620774, 4/4)
- SLC35C1: leukocyte adhesion deficiency type II (OMIM:266265, 2/2)
- SLC38A3: Non-specific early-onset epileptic encephalopathy (ORPHA:442835, frequent)
- SLC44A1: neurodegeneration, childhood-onset, with ataxia, tremor, optic atrophy, and cognitive decline (OMIM:618868, 2/5)
- SLC6A1: Epilepsy with myoclonic-atonic seizures (ORPHA:1942, very rare); Proximal 3p25.3 microdeletion syndrome (ORPHA:435638, frequent)
- SLC6A11: Proximal 3p25.3 microdeletion syndrome (ORPHA:435638, frequent)
- SLC6A17: intellectual developmental disorder, autosomal recessive 48 (OMIM:616269, 3/3)
- SLC6A19: Hartnup disease (OMIM:234500, 1/1)
- SLC6A8: creatine transporter deficiency (OMIM:300352, 2/4); X-linked creatine transporter deficiency (ORPHA:52503, very frequent)
- SLC9A7: intellectual developmental disorder, X-linked 108 (OMIM:301024, 1/5)
- SLITRK2: intellectual developmental disorder, X-linked 111 (OMIM:301107, 5/8)
- SMAD6: craniosynostosis 7 (OMIM:617439)
- SMARCA2: blepharophimosis-impaired intellectual development syndrome (OMIM:619293, 9/13)
- SMARCC2: Coffin-Siris syndrome 8 (OMIM:618362, 13/15)
- SMARCD1: Coffin-Siris syndrome 11 (OMIM:618779, 4/4)
- SMC1A: developmental and epileptic encephalopathy, 85, with or without midline brain defects (OMIM:301044, 1/1)
- SMG9: NEURODEVELOPMENTAL DISORDER WITH INTENTION TREMOR, PYRAMIDAL SIGNS, DYSPRAXIA, AND OCULAR ANOMALIES (OMIM:619995, 5/5)
- SMO: congenital hypothalamic hamartoma syndrome (OMIM:241800, 1/2)
- SMS: X-linked intellectual disability, Snyder type (ORPHA:3063, occasional)
- SNF8: neurodevelopmental disorder plus optic atrophy (OMIM:620784, 3/3)
- SNHG14: Prader-Willi syndrome (OMIM:176270, very frequent)
- SNORD115-1: Prader-Willi syndrome (OMIM:176270, very frequent)
- SNORD116-1: Prader-Willi syndrome (OMIM:176270, very frequent)
- SNRPN: autism (OMIM:209850); Prader-Willi syndrome due to translocation (ORPHA:177907, occasional)
- SNX14: autosomal recessive spinocerebellar ataxia 20 (OMIM:616354, 22/22); Intellectual disability-coarse face-macrocephaly-cerebellar hypotrophy syndrome (ORPHA:397709, very frequent)
- SOBP: impaired intellectual development, anterior maxillary protrusion, and strabismus (OMIM:613671)
- SOX4: Coffin-Siris syndrome 10 (OMIM:618506, 4/4)
- SOX5: Developmental and speech delay due to SOX5 deficiency (ORPHA:313892, very frequent); Lamb-Shaffer syndrome (OMIM:616803)
- SPAG1 (sperm associated antigen 1): Primary ciliary dyskinesia (ORPHA:244, occasional)
- SPARC: osteogenesis imperfecta type 17 (OMIM:616507, 1/2)
- SPART: Autosomal recessive spastic paraplegia type 20 (ORPHA:101000, frequent)
- SPEF2: Primary ciliary dyskinesia (ORPHA:244, occasional)
- SPEG: Autosomal recessive centronuclear myopathy (ORPHA:169186, occasional)
- SPEN (spen family transcriptional repressor): 1p36 deletion syndrome (ORPHA:1606, very frequent); Radio-Tartaglia syndrome (OMIM:619312, 9/32)
- SPOP: neurodevelopmental disorder with microcephaly and dysmorphic facies (OMIM:618828, 2/2); Nabais Sa-de Vries Syndrome, Type 2 (OMIM:618829, 4/4)
- SPR (sepiapterin reductase): Dopa-responsive dystonia due to sepiapterin reductase deficiency (ORPHA:70594, frequent)
- SPRED1: Legius syndrome (ORPHA:137605, very rare)
- SPTAN1: neuronopathy, distal hereditary motor, autosomal dominant 11 (OMIM:620528, 1/1); DEVELOPMENTAL DELAY WITH OR WITHOUT EPILEPSY (OMIM:620540, 13/15)
- SPTBN1: developmental delay, impaired speech, and behavioral abnormalities (OMIM:619475, 26/27)
- SPTBN2: autosomal recessive spinocerebellar ataxia 14 (OMIM:615386, 3/3); Spectrin-associated autosomal recessive cerebellar ataxia (ORPHA:352403, frequent)
- SPTSSA: spastic paraplegia 90A, autosomal dominant (OMIM:620416, 1/1)
- SRCAP: developmental delay, hypotonia, musculoskeletal defects, and behavioral abnormalities (OMIM:619595, 28/30); Floating-Harbor syndrome (ORPHA:2044, frequent); Floating-Harbor syndrome (OMIM:136140, 1/1)
- SRPK3: intellectual developmental disorder, X-linked 114 (OMIM:301134, 4/4)
- SRPX2: Rolandic epilepsy-speech dyspraxia syndrome (ORPHA:163721, very frequent); Bilateral perisylvian polymicrogyria (ORPHA:98889, frequent)
- SRRM2: intellectual developmental disorder, autosomal dominant 72 (OMIM:620439, 16/19)
- SRSF1: neurodevelopmental disorder with dysmorphic facies and behavioral abnormalities (OMIM:620489, 16/17)
- STAG1: intellectual developmental disorder, autosomal dominant 47 (OMIM:617635)
- STAG2: Mullegama-Klein-Martinez syndrome (OMIM:301022)
- STK36: Primary ciliary dyskinesia (ORPHA:244, occasional)
- STT3A: congenital disorder of glycosylation, type Iw, autosomal dominant (OMIM:619714, 7/13)
- STX1B: generalized epilepsy with febrile seizures plus, type 9 (OMIM:616172, 2/29)
- STXBP1: 9q33.3q34.11 microdeletion syndrome (ORPHA:495818, very frequent); STXBP1-related developmental and epileptic encephalopathy (ORPHA:599373, occasional)
- SUPT16H: neurodevelopmental disorder with dysmorphic facies and thin corpus callosum (OMIM:619480, 5/5); 14q11.2 microduplication syndrome (ORPHA:261229, very frequent)
- SVBP: neurodevelopmental disorder with ataxia, hypotonia, and microcephaly (OMIM:618569, 8/8)
- SYNGAP1: Non-specific early-onset epileptic encephalopathy (ORPHA:442835, frequent); Epilepsy with myoclonic-atonic seizures (ORPHA:1942, very rare); SYNGAP1-related developmental and epileptic encephalopathy (ORPHA:544254, very frequent)
- SYNJ1: Non-specific early-onset epileptic encephalopathy (ORPHA:442835, frequent)
- SZT2: Non-specific early-onset epileptic encephalopathy (ORPHA:442835, frequent)
- TAF1 (TATA-box binding protein associated factor 1): intellectual developmental disorder, X-linked, syndromic 33 (OMIM:300966, 8/8); X-linked intellectual disability-global development delay-facial dysmorphism-sacral caudal remnant syndrome (ORPHA:480907, very frequent)
- TAF2: microcephaly-thin corpus callosum-intellectual disability syndrome (OMIM:615599, 4/4)
- TAF4: intellectual developmental disorder, autosomal dominant 73 (OMIM:620450, 6/6)
- TAF8: neurodevelopmental disorder with severe motor impairment, absent language, cerebral hypomyelination, and brain atrophy (OMIM:619972, 1/1)
- TANC2: intellectual developmental disorder with autistic features and language delay, with or without seizures (OMIM:618906, 18/20)
- TANGO2: Recurrent metabolic encephalomyopathic crises-rhabdomyolysis-cardiac arrhythmia-intellectual disability syndrome (ORPHA:480864, frequent)
- TAOK1: developmental delay with or without intellectual impairment or behavioral abnormalities (OMIM:619575, 5/8)
- TBC1D20: Warburg micro syndrome 4 (OMIM:615663, 7/7)
- TBC1D23: pontocerebellar hypoplasia, type 11 (OMIM:617695)
- TBC1D24: Myoclonic epilepsy of infancy (ORPHA:86909, occasional)
- TBC1D32: Alsahan-Harris syndrome (OMIM:621307, 1/1)
- TBC1D7: macrocephaly/megalencephaly syndrome, autosomal recessive (OMIM:248000)
- TBCB: neurodevelopmental disorder with behavioral abnormalities and childhood-onset spastic paraplegia (OMIM:621382, 9/10)
- TBCD: early-onset progressive diffuse brain atrophy-microcephaly-muscle weakness-optic atrophy syndrome (OMIM:617193, 7/7)
- TBCK: hypotonia, infantile, with psychomotor retardation and characteristic facies 3 (OMIM:616900, 7/7); TBCK-related encephalopathy-severe hypotonia-craniofacial dysmorphism syndrome (ORPHA:488632, frequent)
- TBL1XR1: Pierpont syndrome (OMIM:602342, 9/9)
- TBR1: intellectual developmental disorder with autism and speech delay (OMIM:606053)
- TBX1: 22q11.2 duplication syndrome (ORPHA:1727, frequent); DiGeorge syndrome (OMIM:188400)
- TBX4: 17q23.1q23.2 microdeletion syndrome (ORPHA:261279, very frequent)
- TCEAL1: neurodevelopmental disorder with gait disturbance, dysmorphic facies, and behavioral abnormalities, X-linked (OMIM:301094, 7/7)
- TCF20: developmental delay with variable intellectual impairment and behavioral abnormalities (OMIM:618430, 2/2)
- TCOF1: Treacher-Collins syndrome (ORPHA:861, frequent)
- TCP1: intellectual developmental disorder with polymicrogyria and seizures (OMIM:621021, 1/1)
- TECR (trans-2,3-enoyl-CoA reductase): intellectual developmental disorder, autosomal recessive 14 (OMIM:614020, 4/4)
- TEFM: combined oxidative phosphorylation deficiency 58 (OMIM:620451, 1/1)
- TENM3: microphthalmia, isolated, with coloboma 9 (OMIM:615145)
- TENT5A: osteogenesis imperfecta, type 18 (OMIM:617952)
- TET3: Beck-Fahrner syndrome (OMIM:618798, 9/9)
- TFE3: intellectual developmental disorder, X-linked, syndromic, with pigmentary mosaicism and coarse facies (OMIM:301066)
- TH: TH-deficient dopa-responsive dystonia (OMIM:605407); Autosomal recessive dopa-responsive dystonia (ORPHA:101150, frequent)
- THOC2: intellectual developmental disorder, X-linked, syndromic, Kumar type (OMIM:300957, 31/38); X-linked intellectual disability-short stature-overweight syndrome (ORPHA:457240, frequent)
- THOC6: THOC6-related developmental delay-microcephaly-facial dysmorphism syndrome (ORPHA:363444, very frequent)
- THRB (thyroid hormone receptor beta): thyroid hormone resistance, generalized, autosomal dominant (OMIM:188570, 2/2)
- THUMPD1 (THUMP domain 1 NAT10 acetyltransferase adaptor): neurodevelopmental disorder with speech delay and variable ocular anomalies (OMIM:619989, 10/10)
- TIAM1: neurodevelopmental disorder with language delay and seizures (OMIM:619908, 5/5)
- TIMM50: 3-methylglutaconic aciduria type 9 (OMIM:617698, 4/4)
- TINF2: dyskeratosis congenita, autosomal dominant 3 (OMIM:613990)
- TKFC: triokinase and FMN cyclase deficiency syndrome (OMIM:618805)
- TKT: transketolase deficiency (OMIM:617044, 5/5); Transketolase deficiency (ORPHA:488618, frequent)
- TLK2: intellectual developmental disorder, autosomal dominant 57 (OMIM:618050, 2/2)
- TM2D3 (TM2 domain containing 3): neurocardiorenal malformation syndrome (OMIM:621379, 3/3)
- TM4SF20: specific language impairment 5 (OMIM:615432, 26/26)
- TMEM106B: leukodystrophy, hypomyelinating, 16 (OMIM:617964)
- TMEM147: neurodevelopmental disorder with facial dysmorphism, absent language, and pseudo-pelger-huet anomaly (OMIM:620075, 23/23)
- TMEM163: leukodystrophy, hypomyelinating, 25 (OMIM:620243, 3/6)
- TMEM222: neurodevelopmental disorder with motor and speech delay and behavioral abnormalities (OMIM:619470, 17/17)
- TMEM63C: spastic paraplegia 87, autosomal recessive (OMIM:619966, 1/7)
- TMEM94: intellectual developmental disorder with cardiac defects and dysmorphic facies (OMIM:618316, 10/10)
- TMLHE (trimethyllysine hydroxylase, epsilon): epsilon-trimethyllysine hydroxylase deficiency (OMIM:300872, 1/2)
- TMTC3: lissencephaly 8 (OMIM:617255, 9/9)
- TNIK (TRAF2 and NCK interacting kinase): intellectual developmental disorder, autosomal recessive 54 (OMIM:617028)
- TNPO2: intellectual developmental disorder with hypotonia, impaired speech, and dysmorphic facies (OMIM:619556, 15/15)
- TNR: neurodevelopmental disorder, nonprogressive, with spasticity and transient opisthotonus (OMIM:619653, 12/13)
- TNRC6B: global developmental delay with speech and behavioral abnormalities (OMIM:619243, 16/17)
- TOR1A: arthrogryposis multiplex congenita 5 (OMIM:618947, 1/4)
- TP53RK: Galloway-Mowat syndrome 4 (OMIM:617730)
- TP63: Cleft lip/palate (ORPHA:199306, frequent)
- TPK1: childhood encephalopathy due to thiamine pyrophosphokinase deficiency (OMIM:614458, 1/5)
- TPP1: neuronal ceroid lipofuscinosis 2 (OMIM:204500)
- TPRN: autosomal recessive nonsyndromic hearing loss 79 (OMIM:613307)
- TRA2B: Ramond-Elliott neurodevelopmental syndrome (OMIM:621421, 12/12)
- TRAF7: cardiac, facial, and digital anomalies with developmental delay (OMIM:618164, 33/47)
- TRAK1: Non-specific early-onset epileptic encephalopathy (ORPHA:442835, frequent)
- TRAPPC10: neurodevelopmental disorder with microcephaly, short stature, and speech delay (OMIM:620027, 8/8)
- TRAPPC14 (trafficking protein particle complex subunit 14): primary autosomal recessive microcephaly 25 (OMIM:618351, 3/3)
- TRAPPC9: intellectual developmental disorder, autosomal recessive 13 (OMIM:613192, 4/6)
- TRIM32: Bardet-Biedl syndrome (ORPHA:110, occasional)
- TRIO: intellectual developmental disorder, autosomal dominant 44, with microcephaly (OMIM:617061, 14/14); intellectual developmental disorder, autosomal dominant 63, with macrocephaly (OMIM:618825, 9/9)
- TRIP12 (thyroid hormone receptor interactor 12): Clark-Baraitser syndrome (OMIM:617752, 19/21)
- TRIP4: Congenital muscular dystrophy-respiratory failure-skin abnormalities-joint hyperlaxity syndrome (ORPHA:486815, occasional)
- TRIT1: combined oxidative phosphorylation deficiency 35 (OMIM:617873, 1/1)
- TRMT1: intellectual developmental disorder, autosomal recessive 68 (OMIM:618302, 4/7)
- TRPM3: neurodevelopmental disorder with hypotonia, dysmorphic facies, and skeletal anomalies, with or without seizures (OMIM:620224, 8/8)
- TRPV6: hyperparathyroidism, transient neonatal (OMIM:618188, 1/6)
- TRRAP: developmental delay with or without dysmorphic facies and autism (OMIM:618454)
- TSEN15: pontocerebellar hypoplasia, type 2F (OMIM:617026, 4/4)
- TSHR: familial hyperthyroidism due to mutations in TSH receptor (OMIM:609152)
- TSHZ3: 19q13.11 microdeletion syndrome (ORPHA:217346, very frequent)
- TSPAN7: intellectual developmental disorder, X-linked 58 (OMIM:300210, 1/1)
- TSPOAP1: Autosomal recessive dopa-responsive dystonia (ORPHA:101150, frequent)
- TTC12: Primary ciliary dyskinesia (ORPHA:244, occasional)
- TTC5: neurodevelopmental disorder with cerebral atrophy and variable facial dysmorphism (OMIM:619244, 11/11)
- TTC8: Bardet-Biedl syndrome (ORPHA:110, occasional)
- TTI1: neurodevelopmental disorder with microcephaly and movement abnormalities (OMIM:620445, 11/11)
- TTI2 (TELO2 interacting protein 2): Severe intellectual disability-short stature-behavioral abnormalities-facial dysmorphism syndrome (ORPHA:391307, frequent); intellectual developmental disorder, autosomal recessive 39 (OMIM:615541, 3/3)
- TTN: Autosomal recessive centronuclear myopathy (ORPHA:169186, occasional)
- TUBB: skin creases, congenital symmetric circumferential, 1 (OMIM:156610); complex cortical dysplasia with other brain malformations 6 (OMIM:615771, 3/3)
- TUBB3: complex cortical dysplasia with other brain malformations 1 (OMIM:614039, 9/9)
- TUBB4A: leukodystrophy, hypomyelinating, 6 (OMIM:612438, 6/11)
- TUBG1 (tubulin gamma 1): 15q11.2 microdeletion syndrome (ORPHA:261183, frequent)
- TWIST1 (twist family bHLH transcription factor 1): Sweeney-Cox syndrome (OMIM:617746, 1/2)
- TWIST2 (twist family bHLH transcription factor 2): Barber-Say syndrome (OMIM:209885, 1/12); ablepharon macrostomia syndrome (OMIM:200110, 2/10); Ablepharon macrostomia syndrome (ORPHA:920, very frequent)
- UBA2 (ubiquitin like modifier activating enzyme 2): ACCES syndrome (OMIM:619959, 1/1)
- UBA5: Non-specific early-onset epileptic encephalopathy (ORPHA:442835, frequent)
- UBAP2L: neurodevelopmental disorder with impaired language, behavioral abnormalities, and dysmorphic facies (OMIM:620494, 20/20)
- UBE2A: intellectual developmental disorder, X-linked, syndromic, Nascimento type (OMIM:300860, 5/5)
- UBE3A: 15q11q13 microduplication syndrome (ORPHA:238446, very frequent)
- UBE4A: neurodevelopmental disorder with hypotonia and gross motor and speech delay (OMIM:619639, 8/8)
- UBE4B (ubiquitination factor E4B): 1p36 deletion syndrome (ORPHA:1606, very frequent)
- UBR5: neurodevelopmental disorder with speech delay and behavioral abnormalities (OMIM:621372, 13/14)
- UFSP2: Non-specific early-onset epileptic encephalopathy (ORPHA:442835, frequent)
- UGGT1: Congenital disorder of glycosylation, type IICC (OMIM:621381, 3/3)
- UGT1A1: Crigler-Najjar syndrome type 1 (ORPHA:79234, occasional)
- UNC13A: intellectual developmental disorder with seizures and dysmorphic facies (OMIM:621457, 1/1); neurodevelopmental disorder with speech delay, movement abnormalities, and seizures (OMIM:621456, 9/9); neurodevelopmental disorder with hypotonia, epilepsy, and absent speech (OMIM:621455, 3/3)
- UPB1: Beta-ureidopropionase deficiency (ORPHA:65287, occasional)
- USH1C: Usher syndrome type 1 (ORPHA:231169, frequent)
- USH1G: Usher syndrome type 1 (ORPHA:231169, frequent)
- USP7 (ubiquitin specific peptidase 7): Hao-Fountain syndrome due to USP7 mutation (OMIM:616863, 6/6); Hao-Fountain syndrome due to 16p13.2 microdeletion (ORPHA:500055, very frequent)
- USP9X: intellectual developmental disorder, X-linked 99, syndromic, female-restricted (OMIM:300968)
- VAC14: striatonigral degeneration, childhood-onset (OMIM:617054)
- VLDLR: cerebellar ataxia, impaired intellectual development, and dysequilibrium syndrome 1 (OMIM:224050)
- VPS13B: Cohen syndrome (OMIM:216550, 1/1)
- VPS37A: Autosomal recessive spastic paraplegia type 53 (ORPHA:319199, frequent); hereditary spastic paraplegia 53 (OMIM:614898, 6/9)
- VPS4A: cerebellar hypoplasia-intellectual disability-congenital microcephaly-dystonia-anemia-growth retardation syndrome (OMIM:619273, 5/5)
- WAC: Facial dysmorphism-developmental delay-behavioral abnormalities syndrome due to WAC point mutation (ORPHA:466950, frequent); Facial dysmorphism-developmental delay-behavioral abnormalities syndrome due to 10p11.21p12.31 microdeletion (ORPHA:284169, very frequent); DeSanto-Shinawi syndrome due to WAC point mutation (OMIM:616708)
- WARS1 (tryptophanyl-tRNA synthetase 1): neurodevelopmental disorder with microcephaly and speech delay, with or without brain abnormalities (OMIM:620317, 4/4)
- WASF1: neurodevelopmental disorder with absent language and variable seizures (OMIM:618707, 4/4)
- WASHC4: intellectual developmental disorder, autosomal recessive 43 (OMIM:615817, 9/9)
- WBP4: NEURODEVELOPMENTAL DISORDER WITH HYPOTONIA, FEEDING DIFFICULTIES, FACIAL DYSMORPHISM, AND BRAIN ABNORMALITIES (OMIM:620852, 4/4)
- WDPCP: Bardet-Biedl syndrome (ORPHA:110, occasional)
- WDR26: Intellectual disability-seizures-abnormal gait-facial dysmorphism syndrome (ORPHA:513456, very frequent)
- WDR4: Galloway-Mowat syndrome 6 (OMIM:618347, 3/3)
- WDR45: neurodegeneration with brain iron accumulation 5 (OMIM:300894, 5/5)
- WDR62 (WD repeat domain 62): microcephaly 2, primary, autosomal recessive, with or without cortical malformations (OMIM:604317, 31/38)
- WDR73: Galloway-Mowat syndrome 1 (OMIM:251300, 11/12)
- WDR81: cerebellar ataxia, impaired intellectual development, and dysequilibrium syndrome 2 (OMIM:610185)
- WDR83OS: neurodevelopmental disorder with variable familial hypercholanemia (OMIM:621016, 10/10)
- WIPI2: intellectual developmental disorder with short stature and variable skeletal anomalies (OMIM:618453)
- WLS: Zaki syndrome (OMIM:619648, 2/10)
- WSB2: Luo-Agrawal neurodevelopmental syndrome (OMIM:621552, 2/2)
- WWOX: Autosomal recessive cerebellar ataxia-epilepsy-intellectual disability syndrome due to WWOX deficiency (ORPHA:284282, very frequent)
- XPO1: 2p15p16.1 microdeletion syndrome (ORPHA:261349, very frequent)
- XRCC4: short stature, microcephaly, and endocrine dysfunction (OMIM:616541)
- XYLT1: Desbuquois dysplasia 2 (OMIM:615777)
- YIF1B: Kaya-Barakat-Masson syndrome (OMIM:619125, 6/6)
- YWHAG: Non-specific early-onset epileptic encephalopathy (ORPHA:442835, frequent)
- YWHAZ: Popov-Chang syndrome (OMIM:618428, 1/1)
- YY1: Gabriele-de Vries syndrome (ORPHA:506358, frequent); Gabriele de Vries syndrome (OMIM:617557, 10/10)
- ZBTB11 (zinc finger and BTB domain containing 11): intellectual developmental disorder, autosomal recessive 69 (OMIM:618383, 9/9)
- ZBTB18: intellectual developmental disorder, autosomal dominant 22 (OMIM:612337, 1/1)
- ZBTB20: Primrose syndrome (OMIM:259050, 6/6)
- ZBTB7A: macrocephaly, neurodevelopmental delay, lymphoid hyperplasia, and persistent fetal hemoglobin (OMIM:619769, 10/13)
- ZC4H2: Wieacker-Wolff syndrome (OMIM:314580)
- ZEB2: Mowat-Wilson syndrome (OMIM:235730, 100%)
- ZFX: intellectual developmental disorder, X-linked, syndromic 37 (OMIM:301118, 16/18)
- ZMIZ1: neurodevelopmental disorder with dysmorphic facies and distal skeletal anomalies (OMIM:618659, 15/17)
- ZMYM2: neurodevelopmental-craniofacial syndrome with variable renal and cardiac abnormalities (OMIM:619522, 4/19)
- ZMYM3: intellectual developmental disorder, X-linked 112 (OMIM:301111, 26/26)
- ZMYND10: Primary ciliary dyskinesia (ORPHA:244, occasional)
- ZMYND11: intellectual developmental disorder, autosomal dominant 30, with speech delay and behavioral abnormalities (OMIM:616083, 6/7)
- ZNF142: neurodevelopmental disorder with impaired speech and hyperkinetic movements (OMIM:618425, 7/7)
- ZNF292: intellectual developmental disorder, autosomal dominant 64 (OMIM:619188, 26/27)
- ZNF407: short stature, impaired intellectual development, microcephaly, hypotonia, and ocular anomalies (OMIM:619557, 2/2)
- ZNF462: Weiss-Kruszka Syndrome (ORPHA:502430, frequent); Weiss-Kruszka syndrome (OMIM:618619)
- ZNF711: intellectual developmental disorder, X-linked 97 (OMIM:300803, 10/11)
- ZRSR2: orofaciodigital syndrome 21 (OMIM:301132, 4/4)

Genes in whose patients this phenotype was looked for and not seen (2):
- AMFR (autocrine motility factor receptor): spastic paraplegia 89, autosomal recessive (OMIM:620379, 0/20)
- TBK1 (TANK binding kinase 1): autoinflammation with arthritis and vasculitis (OMIM:620880, 0/1)

Further genes annotated to more specific terms (242):
ABHD16A, ACOX1, ADARB1, AFG2A, AGTPBP1, AIMP1, AIMP2, ALG11, ALG14, ALMS1, AMPD2, ARFGEF1, ARL13B, ASXL1, ATN1, ATP10A, ATP5F1A, BCAS3, BLTP1, C2CD3, CACNA1E, CACNA1I, CACNA2D2, CARS2, CASK,
CCDC47, CCDC88A, CCND2, CCT3, CDC42, CDON, CHKA, CHMP1A, CLCN4, CLIC2, COG8, CPAP, CRBN, CRIPTO, CSPP1, CTNNA2, DARS2, DCAF17, DEAF1, DENND5A, DISP1, DLL1, DOCK3, DOCK7, DOHH,
DOLK, DPH5, DPM2, DPYSL5, EARS2, EBP, EIF2AK2, ERLIN2, EXOSC3, EXOSC5, EXTL3, FARS2, FGF13, FGF8, FKRP, FLCN, FOXH1, FOXRED1, FRMD4A, FRRS1L, GAS1, GEMIN4, GET4, GLI2, GMPPB,
GNAO1, GNE, GNPTAB, GRHL3, GRIA4, GRIN1, GRIN2B, GSX2, HECW2, HERC1, HID1, HIKESHI, HNRNPH1, HNRNPH2, HNRNPK, HTT, IARS1, IFIH1, IFT140, IKZF2, INTS1, INTS8, IQSEC1, IREB2, IRF2BPL,
ISCA2, KARS1, KAT6A, KCNH1, KCNT1, KCTD7, KDM5A, KIAA0586, KIF15, KIF5C, LARGE1, LINGO1, LINS1, LIPT2, MAB21L1, MACF1, MAST1, MBOAT7, MCCC1, MCOLN1, MDH2, MED25, MFF, MFSD2A, MINPP1,
MMADHC, MPDU1, MRPL12, MRPS34, NACC1, NCAPD2, NCAPG2, NGLY1, NODAL, NR2F1, NSRP1, OCA2, OPHN1, PCGF2, PGAP3, PI4K2A, PIGA, PIGF, PIGN, PIGP, PIGS, PIGW, PLCH1, PLK4, PMPCB,
PNPT1, POLR1A, POMT2, POT1, PPFIBP1, PPIL1, PPP2R1A, PRPS1, PRUNE1, PSMB1, PSMC1, PTCH1, PUF60, PUS3, PYCR2, RAB11B, RAB18, RAB5IF, RAC1, RALGAPA1, RAP1GDS1, RARS2, RMND1, SCN4A, SDHA,
SDHAF1, SDHD, SERAC1, SHH, SHMT2, SHQ1, SIK1, SIX3, SLC12A6, SLC25A12, SLC25A36, SLC33A1, SLC35A2, SLC35B2, SLC39A14, SLC4A10, SLC6A3, SLC9A6, SMARCA4, SMARCB1, SMARCE1, SOD1, SOX11, SPTBN4, ST3GAL5,
STIL, STRADA, SUOX, SUPT7L, SYT1, TBCE, TCF4, TCTN2, TELO2, TGIF1, TMCO1, TMEM231, TNNT1, TOE1, TOGARAM1, TRAPPC11, TRAPPC2L, TRAPPC6B, TREX1, TRIM8, TUBA8, TUBB2A, UBB, UBE3B, UBTF,
UFC1, UFM1, UGP2, UNC80, UQCRQ, USP27X, VARS1, VPS11, VPS33A, VPS41, WARS2, WDR37, WDR45B, YARS1, YME1L1, ZIC2, ZSWIM6

Phenotype: Delayed speech and language development
A degree of language development that is significantly below the norm for a child of a specified age.
Identifier: HP:0000750
Synonyms: Deficiency of speech development; Delayed language development; Delayed speech; Delayed speech acquisition; Delayed speech development; Impaired speech and language development
Parent terms: is a Abnormal speech pattern; is a Language impairment; is a Neurodevelopmental delay
Child terms with annotated genes: Absent speech (482); Expressive language delay (61); Receptive language delay (18)
